# Respiratory system_CT1_basophil

Organism: Homo sapiens
Source: Harmonizome dataset HuBMAP ASCT+B Annotations
Set type: cell type
Association: gene-cell type associations from curated genetic association studies
Measurement: association by various assays and literature curation

Genes (10):
- C1orf162 (chromosome 1 open reading frame 162)
- CCR3 (C-C motif chemokine receptor 3)
- CD53 (CD53 molecule)
- CLEC7A (C-type lectin domain containing 7A)
- CORO1A (coronin 1A)
- ENPP3 (ectonucleotide pyrophosphatase/phosphodiesterase 3)
- FCER1A (Fc epsilon receptor Ia)
- FCER1G (Fc epsilon receptor Ig)
- IL3RA (interleukin 3 receptor subunit alpha)
- PTPRC (protein tyrosine phosphatase receptor type C)

Link: http://purl.obolibrary.org/obo/CL_0000767
